Organism: Homo sapiens
Source: TFLink, small- and large-scale evidence (part 2 of 2)

Targets, continued:
MED24, MED25, MED26, MED29, MED6, MEF2B, MEF2C, MEGF10, MEGF11, MEGF6, MEGF8, MEI1, MEIS1, MEIS2, MEIS3, MELK, MELTF, MEMO1, MEN1, MEPCE, MESD, MESP2, METAP2, METRNL, METTL1,
METTL13, METTL17, METTL21A, METTL22, METTL25B, METTL3, METTL4, METTL6, MEX3C, MFAP4, MFAP5, MFGE8, MFHAS1, MFNG, MFSD11, MFSD12, MFSD2A, MFSD2B, MFSD6, MGAT2, MGAT5, MGAT5B, MGLL, MGRN1, MGST2,
MIB2, MICAL1, MICAL2, MICAL3, MICALL1, MICALL2, MICB, MICOS13, MICU1, MID2, MIDEAS, MIDN, MIEF1, MIF, MIF4GD, MIGA2, MIIP, MINDY1, MINK1, MIOS, MIOX, MIP, MIR9-1HG, MKLN1, MKNK1,
MKNK2, MLEC, MLH1, MLIP, MLLT6, MLPH, MLST8, MLXIP, MLXIPL, MMACHC, MMD2, MME, MMP11, MMP14, MMP16, MMP19, MMP2, MMRN2, MN1, MNMIP1, MNT, MOB1A, MOB2, MOB3B, MOB3C,
MOBP, MOCS2, MOGAT2, MOK, MON1B, MORC2, MORN1, MORN3, MOSMO, MOV10, MOV10L1, MOXD1, MPC1L, MPC2, MPL, MPO, MPP1, MPP2, MPP3, MPPED1, MPPED2, MPRIP, MPV17, MPZ, MRAP,
MRC2, MRGPRF, MRGPRX1, MRM2, MROH1, MROH5, MROH6, MROH7, MRPL11, MRPL13, MRPL2, MRPL24, MRPL27, MRPL36, MRPL37, MRPL38, MRPL43, MRPL50, MRPL51, MRPL55, MRPS14, MRPS2, MRPS22, MRPS23, MRPS28,
MRPS5, MRPS9, MS4A18, MS4A6A, MSANTD4, MSH5, MSH6, MSI1, MSI2, MSL2, MSMP, MSRB2, MST1R, MSTO1, MT-CO1, MT-ND2, MT-ND5, MT-ND6, MT1A, MT1B, MT1M, MT3, MTBP, MTCH1, MTCH2,
MTCL1, MTERF3, MTFR1L, MTHFD1, MTHFSD, MTMR1, MTMR11, MTMR2, MTMR4, MTMR9, MTNAP1, MTOR, MTPAP, MTRNR2L4, MTSS1, MTSS2, MTTP, MTURN, MTUS1, MTX1, MUC1, MUC12, MUC13, MUC16, MUC17,
MUC20, MUC3A, MUC4, MUC6, MUCL3, MUS81, MUTYH, MVD, MVK, MVP, MXI1, MXRA8, MYBBP1A, MYBL2, MYBPHL, MYC, MYCBP2, MYCL, MYEOV, MYH11, MYH14, MYH3, MYH6, MYH7, MYH7B,
MYL11, MYL3, MYL5, MYL6, MYL6B, MYL7, MYLK, MYLK2, MYLK3, MYO10, MYO15A, MYO15B, MYO18A, MYO18B, MYO19, MYO1B, MYO1C, MYO1D, MYO1F, MYO3A, MYO7A, MYO7B, MYO9B, MYOD1, MYOF,
MYOM2, MYOZ3, MYPN, MYRF, MYRIP, MYT1L, MZB1, N4BP2, N4BP2L2, NAA11, NAA30, NAA40, NAA50, NAA60, NAA80, NAALADL1, NABP1, NABP2, NACA, NACAD, NACC2, NADK2, NAGK, NAGLU, NAGPA,
NAIF1, NANOS3, NAP1L3, NAP1L5, NAPA, NAPG, NAPRT, NAPSA, NARF, NARS2, NAT1, NAT10, NAT14, NAT16, NAT8, NAT9, NAV1, NAV2, NAXE, NBEA, NBEAL2, NBL1, NBPF1, NCALD, NCAM1,
NCAM2, NCAPD2, NCAPG2, NCAPH2, NCBP1, NCDN, NCEH1, NCF2, NCF4, NCK2, NCKIPSD, NCOA2, NCOR2, NCR2, NCR3, NCS1, NCSTN, NDE1, NDNF, NDRG1, NDRG2, NDRG3, NDRG4, NDST1, NDST2,
NDST4, NDUFA3, NDUFAF2, NDUFB11, NDUFB2, NDUFB9, NDUFS2, NDUFS8, NDUFV1, NDUFV3, NEB, NEBL, NECAB2, NECAB3, NECAP1, NECTIN1, NECTIN2, NECTIN3, NECTIN4, NEDD4L, NEFH, NEFM, NEIL1, NEK8, NELFCD,
NELFE, NELL1, NELL2, NEMF, NETO1, NEU2, NEURL1, NEURL2, NEURL4, NEUROD1, NEUROD2, NEUROG1, NEUROG2, NEXMIF, NFASC, NFATC1, NFATC2, NFATC2IP, NFATC4, NFE2L1, NFIC, NFIX, NFKB1, NFKB2, NFKBIA,
NFKBIB, NFKBID, NFX1, NFYC, NGEF, NGFR, NGLY1, NHERF1, NHERF2, NHLRC2, NIBAN3, NID2, NIF3L1, NIFK, NIM1K, NIN, NINJ2, NIP7, NIPAL2, NIPBL, NIPSNAP1, NIPSNAP2, NISCH, NKAIN3, NKPD1,
NKTR, NKX3-1, NKX6-1, NLGN1, NLGN2, NLRC3, NLRC5, NLRP1, NLRX1, NMB, NME2, NME7, NMT1, NMU, NMUR1, NNAT, NNMT, NOC4L, NOD2, NODAL, NOL12, NOL3, NOM1, NONO, NOP2,
NOP53, NOP56, NOS1, NOS3, NOSIP, NOTCH2, NOTCH3, NOTCH4, NOVA1, NOXO1, NPAS2, NPAT, NPB, NPDC1, NPEPL1, NPHP3, NPHP4, NPHS1, NPIPB11, NPIPB2, NPLOC4, NPM1, NPM2, NPNT, NPR1,
NPR2, NPR3, NPTX1, NPTXR, NPY, NR0B2, NR1D2, NR1H2, NR1H3, NR2C2, NR2E1, NR2F2, NR4A1, NR4A3, NR5A1, NRBP1, NRG1, NRG2, NRGN, NRIP1, NRIP3, NRL, NRN1, NRP1, NRP2,
NRSN2, NRXN1, NRXN2, NRXN3, NSD1, NSD3, NSMCE2, NSRP1, NSUN4, NSUN6, NT5C1B, NT5C2, NT5C3A, NT5C3B, NT5DC2, NT5DC4, NTAN1, NTAQ1, NTF3, NTF4, NTM, NTMT1, NTNG2, NTRK1, NTRK3,
NTSR1, NUBP1, NUBP2, NUDCD3, NUDT14, NUDT16, NUDT18, NUDT2, NUDT22, NUDT5, NUDT9, NUMA1, NUMB, NUMBL, NUP133, NUP155, NUP210, NUP214, NUP43, NUP85, NUP93, NUTM2D, NXF1, NXF3, NXN,
NXNL2, NXPH1, NXPH2, NXPH3, NXPH4, NYAP1, OAS3, OAT, OAZ1, OAZ2, OBP2A, OBP2B, OBSCN, OBSCN-AS1, OBSL1, OCIAD1, OCLN, ODAD1, ODAD2, ODF2, ODF2L, ODR4, OGDHL, OGFOD2, OGFOD3,
OGFR, OGG1, OLFM1, OLFM2, OLFML2B, OLFML3, OLIG2, OMP, ONECUT1, OPA1, OPLAH, OPN4, OPRM1, OR10AD1, OR10H1, OR1F1, OR1L4, OR1N2, OR2M2, OR4D2, OR4S1, OR52W1, OR7C1, OR8B4, ORAI2,
ORC4, ORMDL3, OS9, OSBP2, OSBPL2, OSBPL3, OSBPL5, OSBPL9, OSCAR, OSER1, OSM, OSR1, OST4, OSTM1, OTOF, OTOG, OTOP3, OTOS, OTP, OTUD3, OTX2, OXCT2, OXLD1, OXR1, OXSM,
OXT, P2RX3, P2RX6, P2RX7, P2RY11, P2RY2, P2RY6, P3H1, P3H3, PAAF1, PABPC1, PABPC1L, PABPC4, PABPN1L, PACC1, PACRG, PACS1, PACS2, PACSIN1, PACSIN2, PACSIN3, PADI2, PAF1, PAFAH2, PAGR1,
PAICS, PAK1, PAK4, PALM, PALM3, PAN2, PAN3, PANK2, PANK4, PAPLN, PAPOLB, PAPPA2, PAPSS1, PAQR8, PARD3B, PARL, PARN, PARP10, PARP12, PARP2, PARP3, PARVA, PARVB, PARVG, PASK,
PATJ, PATL2, PAX2, PAX6, PAX8, PBLD, PBX1, PBX2, PC, PCBD1, PCBP3, PCBP4, PCDH1, PCDH15, PCDH18, PCDH7, PCDH8, PCDHAC2, PCDHB3, PCED1A, PCF11, PCGF1, PCGF2, PCGF5, PCID2,
PCIF1, PCK2, PCLAF, PCLO, PCM1, PCMT1, PCMTD2, PCNX2, PCNX3, PCNX4, PCOLCE, PCSK4, PCSK9, PCYT2, PDAP1, PDCD6IP, PDCL3, PDE10A, PDE11A, PDE1B, PDE2A, PDE4A, PDE4B, PDE4C, PDE6A,
PDE6B, PDGFA, PDGFD, PDGFRA, PDIA4, PDIA6, PDK2, PDLIM4, PDLIM7, PDP1, PDP2, PDPK1, PDPN, PDPR, PDXK, PDYN, PDZD2, PDZD7, PDZD8, PDZK1IP1, PEA15, PEAR1, PECR, PEDS1, PEDS1-UBE2V1,
PEG10, PEG3, PELP1, PEMT, PEPD, PER1, PER2, PEX1, PEX11G, PEX16, PEX2, PEX5, PFAS, PFDN5, PFDN6, PFKFB1, PFKFB2, PFKFB3, PFKFB4, PFKL, PFKM, PFKP, PGA3, PGAM2, PGAP2,
PGAP3, PGAP4, PGBD3, PGC, PGCKA1, PGD, PGF, PGGHG, PGLS, PGLYRP2, PGLYRP4, PGM1, PGS1, PHACTR1, PHACTR2, PHACTR3, PHAF1, PHB1, PHB2, PHC1, PHC2, PHC3, PHETA2, PHF1, PHF12,
PHF19, PHF21A, PHF21B, PHF23, PHF3, PHF7, PHGR1, PHKA2, PHKG2, PHLDB1, PHOX2A, PHYHD1, PHYHIP, PHYKPL, PI4KA, PI4KB, PIANP, PIAS2, PICK1, PIDD1, PIERCE1, PIERCE2, PIEZO1, PIEZO2, PIF1,
PIGM, PIGN, PIGQ, PIGS, PIGW, PIH1D1, PIK3AP1, PIK3C2B, PIK3CA, PIK3CB, PIK3R1, PIK3R5, PILRA, PILRB, PIM1, PIN4, PIP4K2A, PIP4K2B, PIP4P1, PIP4P2, PIP5KL1, PIPOX, PISD, PITPNB, PITPNM1,
PITPNM2, PITPNM3, PITRM1, PITX1, PITX2, PIWIL1, PJA1, PJA2, PKD1, PKD1L2, PKD2L1, PKDCC, PKIG, PKM, PKN1, PKN3, PKP1, PKP3, PKP4, PLA1A, PLA2G12B, PLA2G15, PLA2G2A, PLA2G2E, PLA2G3,
PLA2G4C, PLA2G6, PLAAT3, PLAAT4, PLAAT5, PLAC8, PLAT, PLAUR, PLB1, PLBD1, PLCB2, PLCB3, PLCD1, PLCD3, PLCD4, PLCG1, PLCG2, PLCH1, PLCXD2, PLD2, PLD3, PLD4, PLD6, PLEC, PLEKHA2,
PLEKHA4, PLEKHA5, PLEKHA7, PLEKHB1, PLEKHF1, PLEKHG2, PLEKHG3, PLEKHG4, PLEKHG4B, PLEKHG5, PLEKHG6, PLEKHH1, PLEKHM2, PLEKHO1, PLEKHO2, PLIN3, PLK1, PLK3, PLK5, PLOD1, PLOD3, PLPP6, PLPPR1, PLPPR2, PLTP,
PLXDC1, PLXNA1, PLXNA2, PLXNA3, PLXNA4, PLXNB1, PLXNB2, PLXND1, PM20D1, PMEL, PMM2, PMPCA, PNCK, PNKD, PNKP, PNLIPRP1, PNMA2, PNMA5, PNO1, PNOC, PNPLA6, PNPLA8, PNPO, PODNL1, POFUT2,
POGLUT1, POGLUT2, POGLUT3, POGZ, POLA2, POLD1, POLD2, POLD4, POLE, POLE2, POLE4, POLH, POLK, POLL, POLM, POLN, POLR1B, POLR1C, POLR1E, POLR2A, POLR2B, POLR2C, POLR2F, POLR2H, POLR2I,
POLR2M, POLR3E, POLR3K, POLRMT, POMC, POMGNT1, POMT2, POP1, POP4, POR, POU2AF1, POU2AF3, POU2F2, POU5F1, POU6F1, POU6F2, PPA2, PPAN, PPARA, PPARG, PPARGC1B, PPAT, PPCDC, PPCS, PPFIA3,
PPFIA4, PPFIBP2, PPHLN1, PPIE, PPIL2, PPIL3, PPM1B, PPM1F, PPM1G, PPM1H, PPM1K, PPM1M, PPM1N, PPOX, PPP1CC, PPP1R10, PPP1R11, PPP1R12C, PPP1R13B, PPP1R13L, PPP1R15A, PPP1R16A, PPP1R18, PPP1R1A, PPP1R1B,
PPP1R26, PPP1R2C, PPP1R35, PPP1R37, PPP1R3E, PPP1R3F, PPP1R9B, PPP2R1A, PPP2R1B, PPP2R2C, PPP2R2D, PPP2R5B, PPP2R5C, PPP2R5D, PPP2R5E, PPP3CA, PPP3R1, PPP3R2, PPP4R1, PPP4R3B, PPP5C, PPP5D1P, PPP6R2, PPRC1, PPT2,
PPY, PRAC1, PRAC2, PRAG1, PRAME, PRB2, PRCC, PRCD, PRCP, PRDM11, PRDM12, PRDM8, PRDX1, PRDX2, PREB, PRELID1, PREPL, PRH1, PRICKLE2, PRICKLE3, PRICKLE4, PRIMA1, PRKAB1, PRKACA, PRKAG1,
PRKAG3, PRKAR1A, PRKAR1B, PRKCA, PRKCB, PRKCE, PRKCG, PRKCH, PRKCSH, PRKCZ, PRKD2, PRKD3, PRLHR, PRLR, PRMT1, PRMT2IP, PRMT5, PRMT8, PROC, PROCA1, PROCR, PROKR2, PROM2, PROP1, PROSER1,
PROX1, PROZ, PRPF19, PRPF31, PRPF39, PRPF40A, PRPF40B, PRPF6, PRPH, PRR12, PRR15L, PRR16, PRR23C, PRR23E, PRR27, PRR5, PRR5L, PRRC2A, PRRC2B, PRRG2, PRRG3, PRRT1, PRRT2, PRRX2, PRSS1,
PRSS16, PRSS2, PRSS22, PRSS23, PRSS27, PRSS3, PRSS33, PRSS36, PRSS55, PRSS56, PRUNE2, PRX, PRXL2A, PSAT1, PSD, PSD2, PSD4, PSEN2, PSG3, PSG4, PSG8, PSIP1, PSMA5, PSMB10, PSMB3,
PSMB4, PSMB5, PSMC3, PSMC5, PSMD11, PSMD2, PSMD3, PSMD4, PSME1, PSORS1C2, PSRC1, PSTPIP1, PTAFR, PTCH1, PTDSS2, PTGDR, PTGDR2, PTGDS, PTGES2, PTGES3L, PTGIR, PTGIS, PTGR3, PTH1R, PTH2,
PTK2, PTK2B, PTK7, PTMA, PTMS, PTOV1, PTP4A3, PTPA, PTPN13, PTPN18, PTPN21, PTPN3, PTPN5, PTPN6, PTPN7, PTPRA, PTPRE, PTPRF, PTPRJ, PTPRN, PTPRN2, PTPRO, PTPRS, PTPRT, PTPRU,
PTRHD1, PTX3, PTX4, PUF60, PUM2, PWWP2A, PWWP3A, PXK, PXMP2, PXMP4, PXN, PYCR1, PYCR3, PYGB, PYGM, PYROXD2, QARS1, QPCT, QPCTL, QRICH1, QRICH2, QTMAN, R3HCC1, R3HDML, RAB11A,
RAB11FIP3, RAB11FIP4, RAB13, RAB15, RAB17, RAB18, RAB1A, RAB21, RAB24, RAB27A, RAB2B, RAB30, RAB31, RAB34, RAB35, RAB39A, RAB3B, RAB3IL1, RAB40B, RAB40C, RAB4A, RAB4B, RAB5B, RAB6A, RAB7B,
RAB8A, RABGAP1, RABGEF1, RABGGTA, RABL3, RAC1, RAC2, RAD21L1, RAD51B, RAD51D, RAD54L, RAD54L2, RAD9A, RADIL, RAE1, RAET1E, RAI1, RAI14, RALBP1, RALGAPA2, RALGDS, RALGPS1, RAMP3, RANBP1, RAP1GAP2,
RAPGEF2, RAPGEF3, RAPGEF4, RAPGEF5, RAPGEFL1, RARA, RARG, RASA1, RASA4, RASAL1, RASAL2, RASAL3, RASGEF1A, RASGRF1, RASGRF2, RASGRP2, RASGRP4, RASIP1, RASL10A, RASL11B, RASSF1, RASSF2, RASSF5, RASSF8, RAVER1,
RB1, RBAK, RBAK-RBAKDN, RBBP8, RBBP8NL, RBCK1, RBFA, RBFOX1, RBFOX3, RBKS, RBM10, RBM15, RBM34, RBM4, RBM47, RBM5, RBMS1, RBMS3, RBP1, RBP2, RBP5, RBPJ, RBPMS, RBPMS2, RBSN,
RCAN1, RCAN2, RCAN3, RCC1, RCC1L, RCL1, RCN3, RCOR2, RCVRN, RDH12, RDH5, RDH8, REC8, RECQL4, RECQL5, REEP1, REEP6, REG1B, REG3A, REL, RELA, RELCH, RELL1, RELT, REM2,
RERE, REX1BD, REXO1, RFC1, RFPL2, RFPL3, RFX2, RFX4, RFX5, RFXANK, RGL2, RGL3, RGL4, RGMA, RGR, RGS11, RGS12, RGS14, RGS20, RGS3, RGS6, RGS8, RGS9, RHBDD1, RHBDD2,
RHBDF1, RHBDF2, RHBDL2, RHBG, RHEX, RHNO1, RHOA, RHOBTB1, RHOBTB2, RHOC, RHOH, RHOQ, RIBC1, RIC8A, RIDA, RIF1, RIIAD1, RILPL1, RIMS3, RIN1, RIN3, RINL, RIOX2, RIPK3, RIPOR1,
RIPPLY3, RLBP1, RMDN1, RMDN2, RMI1, RMP64, RNASET2, RND1, RND3, RNF112, RNF13, RNF130, RNF139, RNF145, RNF150, RNF166, RNF167, RNF182, RNF187, RNF213, RNF215, RNF216, RNF220, RNF222, RNF223,
RNF25, RNF31, RNF34, RNF38, RNF4, RNF41, RNFT1, RNFT2, RNPS1, ROBO3, ROM1, RORA, RORC, RPA2, RPA3, RPAP1, RPH3A, RPH3AL, RPIA, RPL18, RPL27A, RPL28, RPL29, RPL3, RPL31,
RPL37A, RPL38, RPL4, RPL7L1, RPL8, RPP38, RPRD1B, RPS11, RPS13, RPS16, RPS17, RPS19BP1, RPS21, RPS27, RPS29, RPS3, RPS6, RPS6KA1, RPS6KA2, RPS6KA5, RPS6KB2, RPS6KC1, RPS6KL1, RPS8, RPTOR,
RRAD, RRBP1, RRP1, RRP12, RRP15, RRP36, RSAD1, RSBN1L, RSF1, RSPH1, RSPH10B, RSPH10B2, RSPO2, RSPO4, RSRC1, RSRC2, RSRP1, RSU1, RTEL1, RTF2, RTKN, RTL1, RTN1, RTN2, RTN4,
RTN4R, RUFY4, RUNDC1, RUNDC3A, RUNX1, RUNX1T1, RUNX3, RUSC1, RUSC2, RUVBL1, RUVBL2, RXRB, RYR1, RYR2, RYR3, S100A10, S100A11, S100A13, S100A14, S100A16, S100A2, S100A4, S100A7A, SAA2, SAA2-SAA4,
SAAL1, SACK1C, SACK1E, SACK1F, SACK1G, SACK1H, SALL2, SALL3, SAMD10, SAMD11, SAMD12, SAMD14, SAMD15, SAMD3, SAMD4A, SAMD4B, SAMM50, SAP18, SAP30BP, SAP30L, SARM1, SARS2, SART1, SASH3, SATB1,
SATB2, SAXO4, SAXO5, SBF1, SBK3, SBNO2, SBSN, SCAF1, SCAMP3, SCAMP4, SCAMP5, SCAP, SCARB1, SCARB2, SCARF1, SCARF2, SCG3, SCGB1A1, SCGB1D4, SCGB3A2, SCHIP1, SCIN, SCLY, SCMH1, SCN1B,
SCN4A, SCN4B, SCN5A, SCNN1A, SCNN1B, SCO2, SCRIB, SCRN1, SCRT2, SCTR, SCUBE1, SCX, SCYL1, SDC3, SDCBP2, SDCCAG8, SDF2, SDHB, SDHD, SDK1, SDK2, SDR39U1, SDSL, SEC13, SEC14L1,
SEC14L3, SEC14L5, SEC14L6, SEC16A, SEC24D, SEC31B, SEC63, SEH1L, SEL1L, SEL1L2, SEL1L3, SELENBP1, SELENOF, SELENOH, SELENOK, SELENOW, SELP, SELPLG, SEMA3B, SEMA3F, SEMA4A, SEMA4B, SEMA4C, SEMA4D, SEMA4F,
SEMA4G, SEMA5B, SEMA6C, SENP2, SENP7, SENP8, SEPTIN1, SEPTIN11, SEPTIN3, SEPTIN4, SEPTIN5, SEPTIN8, SEPTIN9, SERF2, SERINC2, SERPINA1, SERPINA5, SERPINB13, SERPIND1, SERPINF1, SERPING1, SERPINH1, SERTAD3, SERTAD4, SESN2,
SESTD1, SET, SETBP1, SETD2, SETD7, SETDB1, SETX, SEZ6, SEZ6L2, SF1, SF3A1, SF3A2, SF3B3, SF3B6, SFI1, SFMBT2, SFPQ, SFSWAP, SFTPB, SFTPC, SFTPD, SFXN3, SFXN5, SGCA, SGCE,
SGIP1, SGK1, SGK2, SGMS2, SGO2, SGSM2, SGSM3, SH2B1, SH2D2A, SH2D3A, SH2D3C, SH2D4A, SH2D5, SH2D6, SH2D7, SH3BP1, SH3BP2, SH3BP5L, SH3GL3, SH3GLB2, SH3RF2, SH3TC1, SH3TC2, SH3YL1, SHANK1,
SHANK2, SHARPIN, SHC1, SHC2, SHCBP1L, SHD, SHF, SHFL, SHISA4, SHISA7, SHISA9, SHKBP1, SHMT2, SHOC1, SHOX2, SHROOM1, SHROOM3, SIAE, SIAH3, SIDT1, SIDT2, SIGLEC1, SIGLEC15, SIGLEC7, SIGLEC8,
SIGLEC9, SIGLECL1, SIGMAR1, SIL1, SIN3A, SIPA1, SIPA1L1, SIPA1L3, SIRPA, SIRPD, SIRT1, SIRT2, SIRT3, SIRT6, SIRT7, SIT1, SIVA1, SIX1, SIX2, SIX4, SIX6, SKAP2, SKIC2, SKIC8, SKIDA1,
SKIL, SKP2, SLA, SLAMF7, SLAMF8, SLC11A1, SLC11A2, SLC12A3, SLC12A4, SLC12A5, SLC12A6, SLC12A7, SLC12A8, SLC12A9, SLC13A2, SLC13A3, SLC13A4, SLC13A5, SLC15A1, SLC15A3, SLC15A4, SLC16A12, SLC16A14, SLC16A3, SLC16A5,
SLC17A6, SLC17A7, SLC18A2, SLC18A3, SLC19A1, SLC1A5, SLC1A6, SLC1A7, SLC22A11, SLC22A12, SLC22A17, SLC22A2, SLC22A23, SLC22A4, SLC22A5, SLC22A7, SLC22A8, SLC23A1, SLC23A2, SLC24A1, SLC24A4, SLC25A10, SLC25A11, SLC25A12, SLC25A25,
SLC25A27, SLC25A39, SLC25A48, SLC25A51, SLC26A10P, SLC26A11, SLC26A6, SLC26A7, SLC26A9, SLC27A1, SLC27A3, SLC29A1, SLC29A4, SLC2A14, SLC2A4, SLC2A5, SLC2A8, SLC30A1, SLC30A10, SLC30A3, SLC30A5, SLC30A7, SLC31A1, SLC33A2, SLC35A2,
SLC35A3, SLC35B1, SLC35B2, SLC35D4, SLC35F2, SLC35F4, SLC35F5, SLC35H1, SLC36A3, SLC38A1, SLC38A10, SLC38A12, SLC38A3, SLC38A5, SLC38A6, SLC38A8, SLC39A1, SLC39A13, SLC39A14, SLC39A4, SLC39A5, SLC3A2, SLC41A3, SLC43A3, SLC44A2,
SLC44A4, SLC45A2, SLC45A4, SLC46A1, SLC47A1, SLC48A1, SLC49A3, SLC4A1, SLC4A10, SLC4A11, SLC4A2, SLC4A3, SLC4A5, SLC50A1, SLC51A, SLC5A1, SLC5A10, SLC5A2, SLC5A6, SLC5A7, SLC5A9, SLC61A1, SLC66A1LP, SLC66A2, SLC67A1,
SLC68A1, SLC6A11, SLC6A12, SLC6A13, SLC6A16, SLC6A19, SLC6A2, SLC6A3, SLC6A4, SLC6A8, SLC6A9, SLC75A1, SLC7A1, SLC7A14, SLC7A6, SLC7A7, SLC7A8, SLC8A2, SLC8A3, SLC8B1, SLC9A1, SLC9A2, SLC9A8, SLC9D1, SLCO1B7,
SLCO2A1, SLCO2B1, SLCO4A1, SLFNL1, SLIT1, SLIT2, SLITRK4, SLK, SLPI, SLX4, SMAD3, SMAD7, SMARCA2, SMARCA4, SMARCA5, SMARCAL1, SMARCD1, SMARCD2, SMC1A, SMC6, SMDT1, SMG5, SMG6, SMG7, SMG9,
SMIM1, SMIM22, SMIM24, SMIM29, SMIM32, SMIM36, SMIM5, SMO, SMOC1, SMOX, SMPD1, SMPD3, SMPD4, SMTN, SMTNL2, SMU1, SMUG1, SMYD3, SNAP47, SNAPC2, SNCAIP, SNCG, SND1, SNED1, SNORC,
SNPH, SNRNP25, SNRNP35, SNRPA, SNRPB, SNRPB2, SNRPD2, SNRPD3, SNRPG, SNTA1, SNTG1, SNU13, SNUPN, SNX1, SNX19, SNX22, SNX24, SNX25, SNX29, SNX30, SNX32, SNX33, SNX8, SNX9, SOBP,
SOCS1, SOCS4, SOCS5, SON, SORBS2, SORBS3, SORCS2, SORCS3, SORL1, SORT1, SOX10, SOX13, SOX14, SOX2, SOX3, SOX6, SP110, SP4, SP5, SP6, SP7, SP8, SP9, SPA17, SPACA3,
SPACA5, SPACA6, SPACDR, SPAG1, SPAG17, SPAG5, SPAG7, SPAG8, SPAG9, SPART, SPATA1, SPATA13, SPATA20, SPATA21, SPATA3, SPATA31F1, SPATA6, SPATA8, SPDEF, SPDYE4, SPECC1, SPEG, SPG7, SPHK2, SPHKAP,
SPI1, SPIN2A, SPIN2B, SPIN3, SPINDOC, SPINK4, SPINT1, SPINT2, SPIRE1, SPMAP2, SPMAP2L, SPMIP1, SPMIP6, SPN, SPNS2, SPNS3, SPOCD1, SPOCK2, SPON2, SPOP, SPOPL, SPOUT1, SPPL2B, SPPL3, SPRED2,
SPRED3, SPRYD3, SPSB1, SPSB3, SPTAN1, SPTB, SPTBN1, SPTBN2, SPTBN4, SPTLC2, SPTSSB, SPZ1, SQLE, SRC, SRCAP, SRCIN1, SRD5A2, SREBF1, SREBF2, SRF, SRGAP1, SRGAP3, SRI, SRL, SRP68,
SRPK2, SRPX, SRRD, SRRM2, SRRM4, SRRT, SRSF1, SRSF10, SRSF2, SRSF5, SRSF7, SSBP2, SSBP3, SSBP4, SSC4D, SSH1, SSH2, SSH3, SSR2, SST, SSTR3, SSX2IP, ST14, ST3GAL1, ST3GAL3,
ST3GAL4, ST3GAL5, ST3GAL6, ST6GAL1, ST6GALNAC1, ST6GALNAC2, ST6GALNAC4, ST6GALNAC6, ST7L, ST8SIA1, ST8SIA5, ST8SIA6, STAB1, STAB2, STAC3, STAG2, STAG3, STAP2, STAR, STARD10, STARD3, STARD5, STARD7, STAT2, STAT4,
STAT5A, STAT6, STBD1, STH, STIL, STIM1, STIMATE, STIP1, STK10, STK11IP, STK25, STK36, STK38L, STKLD1, STMN2, STOML1, STON1, STON2, STPG2, STPG3, STRA6, STRIP1, STRN4, STT3A, STUB1,
STX10, STX12, STX18, STX1A, STX1B, STX3, STX4, STX5, STXBP1, STXBP2, STXBP5L, SUB1, SUCLG1, SUCLG2, SULF1, SULF2, SULT1A2, SULT1C2, SULT2B1, SUMF1, SUMO1, SUN1, SUN2, SUPT3H, SUPT4H1,
SUPT5H, SUPT6H, SUSD2, SUSD3, SUSD4, SV2A, SV2B, SVEP1, SVOPL, SYBU, SYCE1L, SYDE1, SYDE2, SYK, SYMPK, SYN2, SYN3, SYNC, SYNCRIP, SYNDIG1, SYNE2, SYNGAP1, SYNGR1, SYNGR2, SYNGR3,
SYNPO, SYNPO2L, SYNPR, SYT1, SYT12, SYT16, SYT17, SYT2, SYT5, SYT6, SYT9, SYTL1, SZT2, TAB1, TAC3, TACC1, TACC2, TACR1, TACR2, TADA3, TAF1, TAF10, TAF15, TAF1C, TAF4,
TAF6L, TAFAZZIN, TAGLN, TAL1, TANGO2, TANGO6, TAOK3, TAP1, TAP2, TAPBP, TAPBPL, TARS2, TARS3, TAX1BP1, TBC1D1, TBC1D10A, TBC1D10B, TBC1D10C, TBC1D16, TBC1D17, TBC1D21, TBC1D22A, TBC1D29P, TBC1D32, TBC1D8,
TBC1D9B, TBCB, TBCC, TBCCD1, TBCD, TBCK, TBKBP1, TBL2, TBPL1, TBX1, TBX10, TBX19, TBX3, TBX4, TBXAS1, TBXT, TCAP, TCEA2, TCEA3, TCEANC2, TCF12, TCF19, TCF20, TCF23, TCF25,
TCF3, TCF4, TCF7L1, TCF7L2, TCHP, TCL1B, TCOF1, TDRD10, TDRKH, TEAD2, TEAD3, TECPR1, TECR, TEDC1, TEDC2, TEF, TEFM, TELO2, TENM4, TENT4A, TEP1, TEPSIN, TERB1, TERF2, TERT,
TESC, TESK1, TESMIN, TET2, TET3, TEX2, TEX264, TEX28, TEX35, TEX38, TEX47, TEX51, TEX52, TF, TFAM, TFDP1, TFDP2, TFE3, TFEB, TFF2, TFF3, TFIP11, TFR2, TG, TGFA,
TGFB1, TGFB3, TGFBR1, TGIF1, TGM1, TGM2, TGM6, TGOLN2, TH, THAP10, THAP2, THAP4, THAP9, THBS2, THBS3, THEM5, THEM6, THEMIS2, THOC1, THOC3, THOC5, THRA, THRAP3, THSD4, THSD7A,
THY1, TIAM1, TIAM2, TIE1, TIGD2, TIGIT, TIMD4, TIMELESS, TIMM10B, TIMM17A, TIMM44, TIMMDC1, TINAGL1, TINCR, TIPE1, TIPIN, TKFC, TKT, TKTL1, TLCD1, TLCD3A, TLCD3B, TLDC2, TLE2, TLE3,
TLE4, TLE6, TLK2, TLL2, TLN1, TLN2, TLNRD1, TLX1, TM2D1, TM4SF1, TM4SF5, TM7SF2, TM9SF4, TMBIM1, TMC4, TMC5, TMC6, TMC8, TMED1, TMED5, TMEFF2, TMEM105, TMEM106A, TMEM108, TMEM109,
TMEM11, TMEM114, TMEM120A, TMEM120B, TMEM121B, TMEM125, TMEM130, TMEM131, TMEM131L, TMEM132A, TMEM132B, TMEM134, TMEM139, TMEM143, TMEM145, TMEM150B, TMEM151B, TMEM161A, TMEM163, TMEM164, TMEM165, TMEM169, TMEM175, TMEM178A, TMEM179,
TMEM179B, TMEM18, TMEM184A, TMEM184B, TMEM185B, TMEM186, TMEM191C, TMEM204, TMEM208, TMEM217, TMEM218, TMEM229B, TMEM232, TMEM234, TMEM239, TMEM247, TMEM248, TMEM25, TMEM253, TMEM255B, TMEM256, TMEM256-PLSCR3, TMEM258, TMEM259, TMEM263,
TMEM266, TMEM269, TMEM31, TMEM40, TMEM44, TMEM53, TMEM54, TMEM59, TMEM59L, TMEM60, TMEM62, TMEM63A, TMEM63B, TMEM63C, TMEM64, TMEM67, TMEM74B, TMEM79, TMEM80, TMEM86A, TMEM86B, TMEM87B, TMEM8B, TMEM9, TMEM91,
TMEM94, TMEM97, TMF1, TMIGD2, TMIGD3, TMOD1, TMPRSS2, TMPRSS3, TMPRSS4, TMPRSS5, TMSB10, TMT1B, TMTC1, TMTC2, TMUB2, TNF, TNFAIP1, TNFAIP8, TNFRSF10B, TNFRSF12A, TNFRSF13B, TNFRSF13C, TNFRSF14, TNFRSF1A, TNFRSF1B,
TNFSF12, TNFSF8, TNFSF9, TNIP1, TNIP3, TNK1, TNK2, TNKS, TNN, TNNC1, TNNI1, TNNI2, TNNI3, TNNT1, TNNT2, TNNT3, TNPO2, TNRC18, TNRC6A, TNRC6C, TNS1, TNS2, TNS4, TNXB, TOE1,
TOLLIP, TOM1, TOM1L1, TOM1L2, TOMM40, TOMM40L, TOMM7, TOMM70, TONSL, TOP1MT, TOP3A, TOP3B, TOPAZ1, TOR1A, TOX, TOX4, TP53BP1, TP53BP2, TP53I11, TP53I3, TP53TG5, TP73, TPCN1, TPD52, TPD52L1,
TPGS2, TPI1, TPM1, TPM2, TPM4, TPO, TPP1, TPPP3, TPR, TPRA1, TPRKB, TPSAB1, TPSB2, TPSD1, TPSG1, TPST2, TRA2A, TRADD, TRAF2, TRAF3IP3, TRAF4, TRAF5, TRAF7, TRAIP, TRAJ44,
TRAJ45, TRANK1, TRAPPC10, TRAPPC12, TRAPPC14, TRAPPC2L, TRAPPC3, TRAPPC5, TRAPPC6A, TRAPPC9, TRARG1, TRBJ2-1, TRBJ2-2, TRBV15, TRBV3-1, TRBV4-2, TRBV5-3, TRBV9, TREM1, TREML1, TREML4, TRERF1, TRHDE, TRIB1, TRIM10,
TRIM17, TRIM28, TRIM29, TRIM3, TRIM39, TRIM41, TRIM46, TRIM47, TRIM50, TRIM52, TRIM62, TRIM66, TRIM7, TRIO, TRIP10, TRIP13, TRIP6, TRMT10A, TRMT10B, TRMT112, TRMT2A, TRMT44, TRMT5, TRMU, TRNT1,
TRO, TROAP, TRPC1, TRPC5, TRPM2, TRPM4, TRPM8, TRPS1, TRPT1, TRPV1, TRPV3, TRPV5, TRUB2, TSACC, TSC2, TSC22D1, TSEN2, TSEN34, TSEN54, TSFM, TSGA10, TSGA10IP, TSHZ2, TSKS, TSLIG3A,
TSLIG3C, TSN, TSNARE1, TSNAX, TSPAN1, TSPAN11, TSPAN15, TSPAN18, TSPAN3, TSPAN31, TSPAN4, TSPAN5, TSPAN9, TSPEAR, TSPOAP1, TSPYL2, TSSK3, TSSK4, TST, TSTD1, TSTD2, TTBK1, TTC12, TTC21A, TTC22,
TTC24, TTC28, TTC31, TTC33, TTC39A, TTC7A, TTC7B, TTC9, TTF1, TTF2, TTL, TTLL3, TTLL4, TTLL6, TTLL8, TTLL9, TTYH1, TTYH2, TTYH3, TUB, TUBA4A, TUBA8, TUBB, TUBB2B, TUBG1,
TUBGCP3, TULP1, TULP3, TULP4, TVP23A, TWF2, TWNK, TXLNA, TXNDC11, TXNDC15, TXNL4A, TXNRD2, TYK2, TYRO3, TYROBP, TZMP1, U2AF1L4, U2AF2, UACA, UBA1, UBA7, UBAC1, UBAC2, UBALD1, UBAP1L,
UBAP2L, UBC, UBE2C, UBE2D3, UBE2E1, UBE2G2, UBE2I, UBE2K, UBE2L6, UBE2M, UBE2O, UBE2Q1, UBE2QL1, UBE2V1, UBE2W, UBE3A, UBE3B, UBE4B, UBLCP1, UBN1, UBQLN1, UBR4, UBTF, UBXN10, UBXN2A,
UBXN4, UBXN6, UBXN8, UCK1, UCKL1, UCP2, UCP3, UEVLD, UFSP1, UGDH, UGT3A2, ULK1, UMAD1, UMODL1, UNC119, UNC13A, UNC13B, UNC13D, UNC45A, UNC5C, UNC5CL, UNC93B1, UNCX, UNK, UPK1A,
UPP1, UQCC1, UQCR11, UQCRC1, URB1, URGCP, UROD, USB1, USF1, USF3, USH1C, USHBP1, USO1, USP1, USP19, USP20, USP21, USP32, USP34, USP35, USP36, USP37, USP49, USP5, USP53,
USP54, USP7, UST, UTP23, UTP4, UTP6, UXS1, VAC14, VAMP5, VANGL1, VARS1, VARS2, VASP, VAT1, VAV1, VCAM1, VCF1, VCF2, VCL, VCP, VCPIP1, VEGFA, VEGFB, VEGFC, VEPH1,
VGLL3, VGLL4, VIL1, VILL, VIM, VIPR1, VKORC1, VMA22, VNN2, VOPP1, VPREB3, VPS13B, VPS13C, VPS16, VPS28, VPS33B, VPS35L, VPS37B, VPS39, VPS41, VPS45, VPS4A, VPS4B, VPS50, VPS51,
VPS52, VPS54, VPS8, VRK3, VSIG10, VSIG10L, VSIG4, VSIR, VSTM2A, VSTM4, VSTM5, VTA1, VTCN1, VTI1A, VTI1B, VWA3A, VWA5B1, VWA5B2, VWCE, VWF, VXN, WARS1, WAS, WASHC5, WBP1,
WBP2NL, WDCP, WDFY2, WDFY4, WDHD1, WDR1, WDR11, WDR18, WDR19, WDR24, WDR25, WDR27, WDR43, WDR45, WDR46, WDR47, WDR5, WDR53, WDR6, WDR74, WDR83, WDR83OS, WDR89, WDR91, WDR97,
WEE1, WFDC2, WFDC3, WFDC8, WFDC9, WFIKKN2, WFS1, WHR1, WIF1, WIPF2, WIPI1, WIPI2, WLS, WNK2, WNK4, WNT1, WNT10A, WNT10B, WNT2B, WNT4, WNT5B, WSB2, WSCD1, WT1, WWOX,
WWP1, WWP2, WWTR1, XAGE3, XG, XPNPEP1, XPO1, XPO4, XPO6, XPOT, XRCC6, XRN1, XRRA1, XXYLT1, XYLT2, YBX2, YEATS2, YIF1A, YIF1B, YIPF2, YIPF3, YIPF6, YJU2, YJU2B, YME1L1,
YOD1, YPEL2, YPEL3, YPEL4, YTHDF3, YWHAB, YWHAZ, YY1AP1, ZAP70, ZBP1, ZBTB1, ZBTB10, ZBTB16, ZBTB17, ZBTB20, ZBTB25, ZBTB3, ZBTB35, ZBTB38, ZBTB4, ZBTB40, ZBTB41, ZBTB43, ZBTB47, ZBTB7B,
ZBTB7C, ZBTB9, ZC3H14, ZC3H18, ZC3H7A, ZCCHC2, ZCCHC24, ZCCHC7, ZCRB1, ZCWPW1, ZDHHC1, ZDHHC11, ZDHHC11B, ZDHHC12, ZDHHC14, ZDHHC16, ZDHHC18, ZDHHC22, ZDHHC3, ZDHHC5, ZDHHC7, ZDHHC8, ZEB1, ZFAND2A, ZFAT,
ZFC3H1, ZFHX2, ZFHX4, ZFP30, ZFP36, ZFP36L1, ZFP90, ZFP92, ZFR, ZFR2, ZFTRAF1, ZFYVE1, ZFYVE19, ZFYVE21, ZFYVE26, ZFYVE27, ZFYVE28, ZGRF1, ZHX2, ZIC1, ZIC3, ZIC4, ZIC5, ZKSCAN4, ZKSCAN5,
ZKSCAN8, ZMIZ1, ZMIZ2, ZMYND10, ZMYND12, ZMYND15, ZNF114, ZNF117, ZNF12, ZNF142, ZNF143, ZNF146, ZNF148, ZNF16, ZNF189, ZNF19, ZNF205, ZNF207, ZNF213, ZNF215, ZNF217, ZNF219, ZNF223, ZNF224, ZNF239,
ZNF248, ZNF250, ZNF253, ZNF26, ZNF260, ZNF263, ZNF274, ZNF276, ZNF277, ZNF281, ZNF283, ZNF284, ZNF296, ZNF300, ZNF311, ZNF316, ZNF320, ZNF331, ZNF33B, ZNF341, ZNF345, ZNF367, ZNF382, ZNF384, ZNF385A,
ZNF385C, ZNF385D, ZNF395, ZNF404, ZNF415, ZNF418, ZNF423, ZNF428, ZNF432, ZNF438, ZNF445, ZNF460, ZNF470, ZNF471, ZNF48, ZNF502, ZNF503, ZNF511, ZNF511-PRAP1, ZNF512, ZNF513, ZNF518B, ZNF521, ZNF524, ZNF527,
ZNF529, ZNF532, ZNF540, ZNF544, ZNF548, ZNF557, ZNF558, ZNF561, ZNF565, ZNF567, ZNF568, ZNF569, ZNF570, ZNF571, ZNF574, ZNF580, ZNF585B, ZNF589, ZNF592, ZNF598, ZNF611, ZNF616, ZNF620, ZNF623, ZNF627,
ZNF630, ZNF638, ZNF639, ZNF641, ZNF662, ZNF667, ZNF668, ZNF674, ZNF683, ZNF687, ZNF688, ZNF691, ZNF692, ZNF696, ZNF704, ZNF706, ZNF707, ZNF71, ZNF710, ZNF728, ZNF74, ZNF740, ZNF76, ZNF773, ZNF784,
ZNF79, ZNF790, ZNF792, ZNF793, ZNF8, ZNF804A, ZNF804B, ZNF827, ZNF829, ZNF83, ZNF836, ZNF839, ZNF841, ZNF875, ZNHIT3, ZNRF1, ZNRF3, ZP1, ZSCAN18, ZSCAN25, ZSCAN31, ZSCAN32, ZSCAN5A, ZSCAN5B, ZSCAN9,
ZSWIM8, ZSWIM9, ZWINT, ZXDC, ZYX, ZZEF1

Transcription factor: CUL4A (cullin 4A)
